# Pheochromocytoma

Organism: Homo sapiens
Source: Enrichr library GeDiPNet 2023
Set type: genes associated with a disease
Resource: http://gedipnet.bicnirrh.res.in/

Genes (23):
- NF1 (neurofibromin 1)
- PRKAR1A (protein kinase cAMP-dependent type I regulatory subunit alpha)
- MAX (MYC associated transcriptional regulator X)
- CCND1 (cyclin D1)
- FH (fumarate hydratase)
- TP53 (tumor protein p53)
- SDHC (succinate dehydrogenase complex subunit C)
- SDHB (succinate dehydrogenase complex iron sulfur subunit B)
- TH (tyrosine hydroxylase)
- DDC (dopa decarboxylase)
- MAOA (monoamine oxidase A)
- GDNF (glial cell derived neurotrophic factor)
- RET (ret proto-oncogene)
- DLST (dihydrolipoamide S-succinyltransferase)
- EGLN1 (egl-9 family hypoxia inducible factor 1)
- COMT (catechol-O-methyltransferase)
- DBH (dopamine beta-hydroxylase)
- VHL (von Hippel-Lindau tumor suppressor)
- SDHD (succinate dehydrogenase complex subunit D)
- MAOB (monoamine oxidase B)
- TMEM127 (transmembrane protein 127)
- CHGA (chromogranin A)
- KIF1B (kinesin family member 1B)
